# SCGB1A1

Organism: Homo sapiens
Source: Harmonizome dataset Pathway Commons Protein-Protein Interactions
Set type: interacting protein
Association: protein-protein associations from low-throughput or high-throughput protein-protein interaction data
Measurement: association by data aggregation

secretoglobin, family 1A, member 1 (uteroglobin). This gene encodes a member of the secretoglobin family of small secreted proteins. The encoded protein has been implicated in numerous functions including anti-inflammation, inhibition of phospholipase A2 and the sequestering of hydrophobic ligands. Defects in this gene are associated with a susceptibility to asthma. [provided by RefSeq, May 2010] (NCBI Entrez Gene Database, 7356)

Genes (5):
- LMBR1L (limb development membrane protein 1 like)
- CUBN (cubilin)
- FN1 (fibronectin 1)
- LRP2 (LDL receptor related protein 2)
- TRIM32 (tripartite motif containing 32)

Link: http://www.ncbi.nlm.nih.gov/gene/7356
